# mmu-miR-1907

Organism: Mus musculus
Source: Enrichr library miRTarBase 2017
Set type: experimentally supported targets of a microRNA
Resource: http://mirtarbase.mbc.nctu.edu.tw/

Genes (25):
Angel1, Armcx6, Bcl11b, Bicd1, Bri3bp, Creb5, Ddx19b, Dhdh, Erlin2, Fbxo21, Fgd4, Idua, Irgq, Itgav, Klc1, Mapkap1, Nucleolin, Pacsin2, Pomk, Rnf168, Sorcs2, Spsb4, Tacc1, Tifab, Trim2
